# mRNA cleavage and polyadenylation specificity factor complex

Organism: Danio rerio
Source: Gene Ontology annotations
Aspect: cellular component
Evidence codes: IBA biological aspect of ancestor; ISS sequence or structural similarity

A multisubunit complex that binds to the canonical AAUAAA hexamer and to U-rich upstream sequence elements on the pre-mRNA, thereby stimulating the otherwise weakly active and nonspecific polymerase to elongate efficiently RNAs containing a poly(A) signal.

Genes annotated directly (1):
- tut1 (terminal uridylyl transferase 1, U6 snRNA-specific): part of, ISS

Genes annotated directly: part of, IBA (5):
- cpsf6 (cleavage and polyadenylation specific factor 6)
- cstf2 (cleavage stimulation factor subunit 2)
- fip1l1b (factor interacting with PAPOLA and CPSF1b)
- ssu72 (SSU72 homolog, RNA polymerase II CTD phosphatase)
- sympk (symplekin)

Identifier: GO:0005847
Parent terms: is a mRNA cleavage factor complex
